Organism: Homo sapiens
Source: miEAA, NPInter mature

microRNAs (82):
- hsa-miR-1226-3p
- hsa-miR-1245a
- hsa-miR-1257
- hsa-miR-1276
- hsa-miR-1285-3p
- hsa-miR-1324
- hsa-miR-135a-3p
- hsa-miR-143-3p
- hsa-miR-181a-3p
- hsa-miR-181b-5p
- hsa-miR-181c-3p
- hsa-miR-181d-5p
- hsa-miR-190b-5p
- hsa-miR-194-5p
- hsa-miR-200b-3p
- hsa-miR-200c-3p
- hsa-miR-204-5p
- hsa-miR-205-3p
- hsa-miR-2054
- hsa-miR-21-3p
- hsa-miR-210-3p
- hsa-miR-211-5p
- hsa-miR-222-3p
- hsa-miR-223-3p
- hsa-miR-224-3p
- hsa-miR-297
- hsa-miR-298
- hsa-miR-29a-3p
- hsa-miR-29c-3p
- hsa-miR-300
- hsa-miR-302a-3p
- hsa-miR-30a-3p
- hsa-miR-30e-3p
- hsa-miR-3119
- hsa-miR-3120-3p
- hsa-miR-3133
- hsa-miR-3145-3p
- hsa-miR-3161
- hsa-miR-3171
- hsa-miR-329-3p
- hsa-miR-338-3p
- hsa-miR-362-3p
- hsa-miR-369-3p
- hsa-miR-374a-3p
- hsa-miR-374b-3p
- hsa-miR-379-3p
- hsa-miR-381-3p
- hsa-miR-411-3p
- hsa-miR-4256
- hsa-miR-4262
- hsa-miR-4263
- hsa-miR-429
- hsa-miR-4318
- hsa-miR-4328
- hsa-miR-450b-3p
- hsa-miR-515-3p
- hsa-miR-519e-3p
- hsa-miR-520d-3p
- hsa-miR-520g-3p
- hsa-miR-520h
- hsa-miR-524-3p
- hsa-miR-545-3p
- hsa-miR-548k
- hsa-miR-549a-3p
- hsa-miR-551b-3p
- hsa-miR-556-3p
- hsa-miR-568
- hsa-miR-570-3p
- hsa-miR-580-3p
- hsa-miR-582-3p
- hsa-miR-612
- hsa-miR-615-3p
- hsa-miR-626
- hsa-miR-633
- hsa-miR-634
- hsa-miR-656-3p
- hsa-miR-675-3p
- hsa-miR-7-1-3p
- hsa-miR-767-3p
- hsa-miR-802
- hsa-miR-888-3p
- hsa-miR-93-3p

microRNA set: SLK
